COMMD9 (Homo sapiens): relations recorded in curated interaction databases

COMMD9 interacts with AKR7A3 (IntAct/BioGRID) [PMID 26186194, 28514442, 33961781]; ARHGEF11 (IntAct/BioGRID) [PMID 32203420]; CAPZB (BioGRID) [PMID 35271311]; CCDC22 (IntAct/BioGRID) [PMID 23563313, 26496610, 28514442, 33961781, 35271311, 37172566]; CCDC93 (IntAct/BioGRID) [PMID 25355947, 26496610, 35271311, 37172566]; CDHR4 (BioGRID) [PMID 33961781]; CNKSR3 (BioGRID) [PMID 33961781]; COMMD1 (IntAct/BioGRID) [PMID 28514442, 33961781, 35271311, 37172566]; COMMD10 (IntAct/BioGRID) [PMID 23563313, 28514442, 33961781, 37172566]; COMMD2 (IntAct/BioGRID) [PMID 28514442, 33961781, 35271311, 37172566]; COMMD3 (IntAct/BioGRID) [PMID 26186194, 26344197, 28514442, 30833792, 33961781, 37172566]; COMMD4 (IntAct/BioGRID) [PMID 26186194, 28514442, 33961781, 35271311, 37172566]; COMMD5 (IntAct/BioGRID) [PMID 23563313, 33961781, 37172566]; COMMD6 (IntAct/BioGRID) [PMID 23563313, 26344197, 28514442, 32296183, 33961781, 35271311 and 1 more]; COMMD7 (IntAct/BioGRID) [PMID 22939629, 37172566]; COMMD8 (IntAct/BioGRID) [PMID 28514442, 33961781, 37172566]; CUL5 (BioGRID) [PMID 31253590]; DCDC2 (IntAct/BioGRID) [PMID 32296183]; DENND10 (IntAct/BioGRID) [PMID 28514442, 33961781, 37172566]; FAS (BioGRID) [PMID 34917906]; GYPA (BioGRID) [PMID 33961781]; HNF4A (BIND) [PMID 14988562]; HSPA1A (BioGRID) [PMID 32687490]; HSPA1B (BioGRID) [PMID 32687490]; HSPA7 (BioGRID) [PMID 32687490].
COMMD9 interacts with INSYN1 (BioGRID) [PMID 33961781]; LYPD3 (IntAct/BioGRID) [PMID 26186194, 28514442, 33961781]; MOV10 (BioGRID) [PMID 22658674]; NFKB1 (IntAct/BioGRID) [PMID 15799966]; NXF1 (BioGRID) [PMID 22658674]; ODAD1 (BioGRID) [PMID 33961781]; OR13G1 (BioGRID) [PMID 33961781]; RELB (IntAct/BioGRID) [PMID 15799966]; STMN2 (BioGRID) [PMID 33961781]; TRIM67 (BioGRID) [PMID 36215168]; VPS26C (IntAct/BioGRID) [PMID 33961781, 37172566]; VPS29 (IntAct/BioGRID) [PMID 28514442, 33961781, 35271311, 37172566]; VPS35 (BioGRID) [PMID 35271311]; VPS35L (IntAct) [PMID 37172566]; WHAMMP3 (BioGRID) [PMID 33961781]; XPO7 (BioGRID) [PMID 26344197]; ZRANB1 (BioGRID) [PMID 35944360].
COMMD9 is in a complex with CCDC22 (IntAct/CORUM) [PMID 14681455, 15799966, 25355947, 28544880, 34943955]; CCDC93 (IntAct/CORUM) [PMID 14681455, 15799966, 25355947, 28544880, 34943955]; COMMD1 (IntAct/CORUM) [PMID 14681455, 15799966, 25355947, 28544880, 34943955]; COMMD10 (IntAct/CORUM) [PMID 14681455, 15799966, 25355947, 28544880, 34943955]; COMMD2 (IntAct/CORUM) [PMID 14681455, 15799966, 25355947, 28544880, 34943955]; COMMD3 (IntAct/CORUM) [PMID 14681455, 15799966, 25355947, 28544880, 34943955]; COMMD4 (IntAct/CORUM) [PMID 14681455, 15799966, 25355947, 28544880, 34943955]; COMMD5 (IntAct/CORUM) [PMID 14681455, 15799966, 25355947, 28544880, 34943955]; COMMD6 (IntAct/CORUM) [PMID 14681455, 15799966, 25355947, 28544880, 34943955]; COMMD7 (IntAct/CORUM) [PMID 14681455, 15799966, 25355947, 28544880, 34943955]; COMMD8 (IntAct/CORUM) [PMID 14681455, 15799966, 25355947, 28544880, 34943955]; DENND10 (IntAct) [PMID 14681455, 15799966, 28544880, 34943955]; VPS26C (IntAct) [PMID 14681455, 15799966, 28544880, 34943955]; VPS29 (IntAct) [PMID 14681455, 15799966, 28544880, 34943955]; VPS35L (IntAct/CORUM) [PMID 14681455, 15799966, 25355947, 28544880, 34943955]; WASHC1 (CORUM) [PMID 25355947]; WASHC2C (CORUM) [PMID 25355947].